# EMRICASAN

Organism: Homo sapiens
Source: DGIdb

Targets (12):
- CASP9 (caspase 9): inhibitor; ChEMBL
- CASP6 (caspase 6): inhibitor; ChEMBL
- CASP10 (caspase 10): inhibitor; ChEMBL
- CASP3 (caspase 3): inhibitor; ChEMBL
- CASP8 (caspase 8): inhibitor; ChEMBL, GuideToPharmacology
- CASP7 (caspase 7): inhibitor; ChEMBL
- CASP5 (caspase 5): inhibitor; ChEMBL
- CASP2 (caspase 2): inhibitor; ChEMBL
- CASP4 (caspase 4): inhibitor; ChEMBL
- CASP1 (caspase 1): inhibitor; ChEMBL
- CASP14 (caspase 14): inhibitor; ChEMBL
- CASP12 (caspase 12 (gene/pseudogene)): inhibitor; ChEMBL
